Organism: Homo sapiens
Source: Enrichr library PanglaoDB Augmented 2021
Set type: marker genes of a cell type
Resource: https://panglaodb.se/

Genes (158):
ADRB2 AEBP1 AIF1 ALDH1A2 ALOX5AP AOAH APBB1IP APOBR AQP9 BIN2 C1orf162 C1QA C1QB C3AR1 C5AR1 CCL3 CCL4 CCR1 CCR5 CCRL2 CD14 CD163 CD180 CD300A CD300C
CD300LB CD300LF CD4 CD40 CD53 CD84 CD86 CD93 CEBPA CLEC10A CLEC12A CLEC3B CLEC7A CMTM6 COLEC12 CSF1R CSF2RB CSF3R CTSS CX3CR1 CYBB CYFIP1 CYTH4 DOK2 EGR1
ENTPD1 EVI2B FCER1G FCGR2A FCGR2B FCGR2C FCGR3A FGD2 FGL2 FGR FOS FPR1 GIMAP4 GIMAP5 GIMAP8 GPR183 GPR34 HAVCR2 HCK HK3 HLA-DRA HPGDS IGSF6 IL10RA IL21R
IL6R ITGAM ITGAX ITGB2 ITGB5 JAML LAG3 LAIR1 LAPTM5 LCP2 LGALS9 LILRA1 LILRB1 LILRB2 LILRB4 LPCAT2 LRRC25 LSP1 LST1 LTC4S LY86 LYZ MAFB MERTK MNDA
MPEG1 MRC2 MS4A14 MS4A4A MS4A6A MS4A7 MYO1F NCF1 NCF1B NCF1C NCF2 NCF4 NFAM1 OLFML3 OTULINL P2RX7 P2RY12 P2RY13 P2RY6 PARVG PECAM1 PF4 PIK3R5 PLEK PTAFR
PTGDS PTGS1 PTPRC RNASE6 S100A8 S100A9 SALL1 SASH3 SIGLEC1 SIGLEC7 SIGLEC9 SKI SLA SLC2A5 SLCO2B1 SPHK1 SPI1 STING1 SUSD3 TAGAP TBXAS1 TCIRG1 TFF3 TGFBR1 TLR8
TMEM119 TNFRSF1B TREM2 TYROBP UCP2 VAV1 VSIG4 WDFY4

Set: Microglia
